GO term: positive regulation of syncytium formation by plasma membrane fusion
Species: Rattus norvegicus
Database: Gene Ontology annotations
Description: Any process that increases the frequency, rate or extent of the formation of a syncytium, a mass of cytoplasm containing several nuclei enclosed within a single plasma membrane, by the fusion of the plasma membranes of two or more individual cells.
Identifier: GO:0060143
Parent terms: is a positive regulation of cellular component organization; is a regulation of syncytium formation by plasma membrane fusion
Regulates: positively regulates syncytium formation by cell-cell fusion
Child terms with annotated genes: positive regulation of macrophage fusion (7); positive regulation of myoblast fusion (17)
Aspect: biological process
Evidence codes: ISO sequence orthology

Genes annotated directly (3):
- Camk1 (calcium/calmodulin-dependent protein kinase I): involved in, ISO
- Gcm1 (glial cells missing transcription factor 1): acts upstream of or within, ISO
- Rapgef3 (Rap guanine nucleotide exchange factor 3): involved in, ISO

Further genes annotated to more specific terms (24):
Gdf15 Tnfsf14 Il4r Il4 Flt3lg Ehd2 Ripor2 Scgb3a1 Cd53 Dcstamp Trem2 Tyrobp Ocstamp Mapk14 Capn2 Smarca4 Cxcl9 Adam9 Cxcl12 Nfatc2 Myod1 Adgrb1 Ehd1 Dnmt1
